# vanillylmandelic acid

Organism: Homo sapiens
Source: Probes & Drugs

Targets (5):
- AMPC: biochemical pActivity 5.0
- NPSR1 (neuropeptide S receptor 1): biochemical pActivity 5.4
- FBXO3 (F-box protein 3): biochemical pActivity 4.65
- BLM (BLM RecQ like helicase): biochemical pActivity 4.9
- TGR: biochemical pActivity 5.0
